# deoxynucleoside triphosphate hydrolase activity

Organism: Macaca mulatta
Source: Gene Ontology annotations
Aspect: molecular function
Evidence codes: IEA electronic annotation

Catalysis of the reaction: dNTP + H2O = 2'-deoxynucleoside + H+ + triphosphate.

Genes annotated directly (1):
- SAMHD1 (SAM and HD domain containing deoxynucleoside triphosphate triphosphohydrolase 1): enables, IEA

Identifier: GO:0106375
Parent terms: is a triphosphoric monoester hydrolase activity
